ZNRF1 (Homo sapiens): relations recorded in curated interaction databases

ZNRF1 interacts with AARS2 (BioGRID) [PMID 26186194]; ANKRD13A (BioGRID) [PMID 33961781]; ANKRD13D (BioGRID) [PMID 33961781]; ATP1A1 (BioGRID) [PMID 22797923]; ATP1A2 (BioGRID) [PMID 22797923]; BHMT (BioGRID) [PMID 26186194]; CAV1 (BioGRID) [PMID 35895752]; CDC34 (IntAct/BioGRID) [PMID 19549727]; CLTCL1 (BioGRID) [PMID 33961781]; ESR2 (BioGRID) [PMID 29509190]; FBXW5 (IntAct/BioGRID) [PMID 26186194, 28514442, 33961781]; GLUL (BioGRID) [PMID 20107048]; HBB (BioGRID) [PMID 33961781]; NCEH1 (IntAct/BioGRID) [PMID 26186194, 28514442]; NMT1 (BioGRID) [PMID 26186194]; NMT2 (IntAct/BioGRID) [PMID 26186194, 28514442, 33961781]; TOP3B (BioGRID) [PMID 35748872]; TSEN2 (IntAct/BioGRID) [PMID 26186194, 28514442]; TSEN54 (BioGRID) [PMID 26186194]; UBB (BioGRID) [PMID 33961781]; UBC (BioGRID) [PMID 22797923, 29626159]; UBE2D1 (IntAct/BioGRID) [PMID 19549727, 19690564, 22797923, 32296183]; UBE2D2 (IntAct/BioGRID) [PMID 19549727, 19690564, 29626159, 32296183]; UBE2D3 (IntAct/BioGRID) [PMID 19549727, 19690564]; UBE2D4 (IntAct/BioGRID) [PMID 19549727, 19690564, 32296183].
ZNRF1 interacts with UBE2E1 (IntAct/BioGRID) [PMID 19549727, 19690564]; UBE2E2 (IntAct/BioGRID) [PMID 19549727]; UBE2E3 (IntAct/BioGRID) [PMID 19549727]; UBE2N (IntAct/BioGRID) [PMID 19549727, 19690564, 22797923, 27173435, 29626159, 33961781]; UBE2V1 (IntAct/BioGRID) [PMID 19549727]; UBE2V2 (IntAct/BioGRID) [PMID 19549727]; UBE2W (IntAct/BioGRID) [PMID 19549727, 29626159]; UBXN7 (IntAct/BioGRID) [PMID 32296183]; YWHAQ (BioGRID) [PMID 22797923]; ZNRF2 (BioGRID) [PMID 22797923].